Relations of Homo sapiens ALG12 in curated interaction databases, through Pathway Commons

ALG12 interacts with ASIC4 (IntAct/BioGRID) [PMID 28514442, 33961781]; CHRNA4 (BioGRID) [PMID 33961781]; CHST5 (BioGRID) [PMID 33961781]; CLPP (BioGRID) [PMID 32628020]; CRELD1 (BioGRID) [PMID 33961781]; GGT7 (IntAct/BioGRID) [PMID 28514442, 33961781]; HNRNPL (BioGRID) [PMID 28611215]; KCNA2 (BioGRID) [PMID 33961781]; MPPE1 (IntAct/BioGRID) [PMID 28514442, 33961781]; NUP35 (IntAct/BioGRID) [PMID 28514442]; PI4K2A (BioGRID) [PMID 33961781]; PRDX4 (BioGRID) [PMID 21988832]; RPL13A (BioGRID) [PMID 21988832]; SCN4A (BioGRID) [PMID 33961781]; SIDT2 (BioGRID) [PMID 33961781]; SLC28A2 (BioGRID) [PMID 33961781]; SLC39A12 (IntAct/BioGRID) [PMID 28514442, 33961781]; ST14 (BioGRID) [PMID 33961781]; TCTN2 (IntAct/BioGRID) [PMID 28514442, 33961781]; TGOLN2 (BioGRID) [PMID 35696571]; TRIM67 (BioGRID) [PMID 36215168]; TTYH1 (BioGRID) [PMID 33961781]; WDR4 (IntAct/BioGRID) [PMID 28514442, 33961781].